mammary gland epithelial cell differentiation
Sus scrofa, Gene Ontology annotations

The process in which a relatively unspecialized epithelial cell becomes a more specialized epithelial cell of the mammary gland.

Identifier: GO:0060644
Parent terms: is a epithelial cell differentiation; part of mammary gland epithelium development
Child terms with annotated genes: epithelial cell differentiation involved in mammary gland alveolus development (2)
Aspect: biological process
Evidence codes: IEA electronic annotation

Genes annotated directly: involved in, IEA (5):
IRF6, ZNF703, LATS1, ERBB4, LBH

Further genes annotated to more specific terms (2):
- FOXB1 (forkhead box B1)
- ID2 (inhibitor of DNA binding 2)
